KAT8 (lysine acetyltransferase 8)
Homo sapiens, TransmiR v3, ChIP-seq

Level 1: binding at a predicted promoter (107):
- hsa-let-7a-3
- hsa-let-7b
- hsa-mir-10394
- hsa-mir-10395
- hsa-mir-10397
- hsa-mir-106b
- hsa-mir-1180
- hsa-mir-12119
- hsa-mir-12122
- hsa-mir-12130
- hsa-mir-12136
- hsa-mir-1227
- hsa-mir-1234
- hsa-mir-1271
- hsa-mir-1301
- hsa-mir-1302-10
- hsa-mir-1302-2
- hsa-mir-1302-3
- hsa-mir-146b
- hsa-mir-153-1
- hsa-mir-1843
- hsa-mir-190a
- hsa-mir-197
- hsa-mir-21
- hsa-mir-219a-1
- hsa-mir-23b
- hsa-mir-24-1
- hsa-mir-2467
- hsa-mir-25
- hsa-mir-27b
- hsa-mir-3122
- hsa-mir-3124
- hsa-mir-3184
- hsa-mir-3198-1
- hsa-mir-335
- hsa-mir-339
- hsa-mir-3619
- hsa-mir-3680-2
- hsa-mir-3691
- hsa-mir-371b
- hsa-mir-3913-1
- hsa-mir-3913-2
- hsa-mir-3928
- hsa-mir-4440
- hsa-mir-4441
- hsa-mir-4503
- hsa-mir-4508
- hsa-mir-4520-2
- hsa-mir-4522
- hsa-mir-4638
- hsa-mir-4640
- hsa-mir-4660
- hsa-mir-4667
- hsa-mir-4678
- hsa-mir-4681
- hsa-mir-4690
- hsa-mir-4716
- hsa-mir-4726
- hsa-mir-4728
- hsa-mir-4734
- hsa-mir-4737
- hsa-mir-4745
- hsa-mir-4746
- hsa-mir-4751
- hsa-mir-4754
- hsa-mir-4755
- hsa-mir-4757
- hsa-mir-4763
- hsa-mir-4784
- hsa-mir-4793
- hsa-mir-4804
- hsa-mir-5004
- hsa-mir-5093
- hsa-mir-5194
- hsa-mir-548al
- hsa-mir-548f-3
- hsa-mir-548x
- hsa-mir-5584
- hsa-mir-564
- hsa-mir-5692c-2
- hsa-mir-5696
- hsa-mir-5703
- hsa-mir-5787
- hsa-mir-6073
- hsa-mir-6077
- hsa-mir-6081
- hsa-mir-626
- hsa-mir-6505
- hsa-mir-651
- hsa-mir-6515
- hsa-mir-658
- hsa-mir-661
- hsa-mir-6753
- hsa-mir-6773
- hsa-mir-6775
- hsa-mir-6784
- hsa-mir-6789
- hsa-mir-6796
- hsa-mir-6810
- hsa-mir-6842
- hsa-mir-6859-2
- hsa-mir-7-3
- hsa-mir-7161
- hsa-mir-8075
- hsa-mir-8076
- hsa-mir-885
- hsa-mir-93

Level 2: binding at a promoter supported by high-throughput data (248):
hsa-let-7i, hsa-mir-103a-2, hsa-mir-1181, hsa-mir-1226, hsa-mir-1236, hsa-mir-1253, hsa-mir-1254-1, hsa-mir-1278, hsa-mir-1285-1, hsa-mir-1287, hsa-mir-1288, hsa-mir-1291, hsa-mir-1292, hsa-mir-1303, hsa-mir-1304, hsa-mir-1306, hsa-mir-1307, hsa-mir-1322, hsa-mir-140, hsa-mir-148b, hsa-mir-1537, hsa-mir-1539, hsa-mir-1825, hsa-mir-186, hsa-mir-1908,
hsa-mir-1909, hsa-mir-1914, hsa-mir-2277, hsa-mir-2278, hsa-mir-2909, hsa-mir-301a, hsa-mir-3064, hsa-mir-3115, hsa-mir-3130-2, hsa-mir-3136, hsa-mir-3140, hsa-mir-3144, hsa-mir-3146, hsa-mir-3150a, hsa-mir-3153, hsa-mir-3157, hsa-mir-3158-1, hsa-mir-3160-1, hsa-mir-3163, hsa-mir-3165, hsa-mir-3177, hsa-mir-3179-1, hsa-mir-3179-4, hsa-mir-3181, hsa-mir-3192,
hsa-mir-3198-2, hsa-mir-320a, hsa-mir-320b-2, hsa-mir-324, hsa-mir-3607, hsa-mir-361, hsa-mir-3611, hsa-mir-3614, hsa-mir-3618, hsa-mir-3651, hsa-mir-3653, hsa-mir-3654, hsa-mir-3655, hsa-mir-3656, hsa-mir-3662, hsa-mir-3677, hsa-mir-3680-1, hsa-mir-3912, hsa-mir-3916, hsa-mir-423, hsa-mir-4263, hsa-mir-4295, hsa-mir-4315-1, hsa-mir-4315-2, hsa-mir-4326,
hsa-mir-4434, hsa-mir-4435-1, hsa-mir-4435-2, hsa-mir-4438, hsa-mir-4444-1, hsa-mir-4448, hsa-mir-4453, hsa-mir-4467, hsa-mir-4470, hsa-mir-4485, hsa-mir-4498, hsa-mir-4506, hsa-mir-4512, hsa-mir-4515, hsa-mir-454, hsa-mir-4642, hsa-mir-4644, hsa-mir-4646, hsa-mir-4647, hsa-mir-4651, hsa-mir-4657, hsa-mir-4658, hsa-mir-4663, hsa-mir-4664, hsa-mir-4677,
hsa-mir-4685, hsa-mir-4706, hsa-mir-4707, hsa-mir-4720, hsa-mir-4721, hsa-mir-4723, hsa-mir-4727, hsa-mir-4730, hsa-mir-4765, hsa-mir-4766, hsa-mir-4771-2, hsa-mir-4774, hsa-mir-4777, hsa-mir-4779, hsa-mir-4781, hsa-mir-4782, hsa-mir-4786, hsa-mir-484, hsa-mir-499a, hsa-mir-5001, hsa-mir-5006, hsa-mir-5009, hsa-mir-5047, hsa-mir-5089, hsa-mir-5090,
hsa-mir-5091, hsa-mir-5094, hsa-mir-5193, hsa-mir-544b, hsa-mir-548ar, hsa-mir-548aw, hsa-mir-548e, hsa-mir-548l, hsa-mir-548o-2, hsa-mir-548u, hsa-mir-553, hsa-mir-558, hsa-mir-5582, hsa-mir-562, hsa-mir-5697, hsa-mir-580, hsa-mir-586, hsa-mir-588, hsa-mir-589, hsa-mir-591, hsa-mir-593, hsa-mir-6070, hsa-mir-611, hsa-mir-6125, hsa-mir-6133,
hsa-mir-627, hsa-mir-628, hsa-mir-630, hsa-mir-632, hsa-mir-636, hsa-mir-641, hsa-mir-643, hsa-mir-644a, hsa-mir-647, hsa-mir-6501, hsa-mir-6506, hsa-mir-6512, hsa-mir-6514, hsa-mir-6516, hsa-mir-659, hsa-mir-664a, hsa-mir-671, hsa-mir-6733, hsa-mir-6735, hsa-mir-6739, hsa-mir-6741, hsa-mir-6743, hsa-mir-6747, hsa-mir-6748, hsa-mir-6751,
hsa-mir-6752, hsa-mir-6758, hsa-mir-6759, hsa-mir-6766, hsa-mir-6776, hsa-mir-6780a, hsa-mir-6780b, hsa-mir-6781, hsa-mir-6783, hsa-mir-6785, hsa-mir-6786, hsa-mir-6790, hsa-mir-6797, hsa-mir-6798, hsa-mir-6801, hsa-mir-6802, hsa-mir-6803, hsa-mir-6804, hsa-mir-6805, hsa-mir-6806, hsa-mir-6809, hsa-mir-6812, hsa-mir-6816, hsa-mir-6826, hsa-mir-6832,
hsa-mir-6834, hsa-mir-6837, hsa-mir-6838, hsa-mir-6840, hsa-mir-6843, hsa-mir-6844, hsa-mir-6846, hsa-mir-6847, hsa-mir-6848, hsa-mir-6849, hsa-mir-6850, hsa-mir-6851, hsa-mir-6852, hsa-mir-6853, hsa-mir-6854, hsa-mir-6855, hsa-mir-6856, hsa-mir-6859-1, hsa-mir-6859-3, hsa-mir-6861, hsa-mir-6862-1, hsa-mir-6862-2, hsa-mir-6864, hsa-mir-6865, hsa-mir-6866,
hsa-mir-6868, hsa-mir-6869, hsa-mir-6873, hsa-mir-6874, hsa-mir-6877, hsa-mir-6878, hsa-mir-6884, hsa-mir-6885, hsa-mir-6890, hsa-mir-7109, hsa-mir-7111, hsa-mir-761, hsa-mir-762, hsa-mir-769, hsa-mir-7851, hsa-mir-7974, hsa-mir-8077, hsa-mir-877, hsa-mir-933, hsa-mir-937, hsa-mir-939, hsa-mir-940, hsa-mir-943
